Relations of Homo sapiens AURKC in curated interaction databases, through Pathway Commons

AURKC interacts with ANLN (BioGRID) [PMID 31586073]; ANXA1 (IntAct/BioGRID) [PMID 32707033]; AURKA (BioGRID) [PMID 33961781]; AURKB (IntAct/BioGRID) [PMID 15316025, 27332895, 31586073]; BIRC5 (IntAct/BioGRID) [PMID 21988832, 27332895]; BIRC7 (IntAct/BioGRID) [PMID 32296183]; BRCA1 (BioGRID) [PMID 22990118]; BRD2 (BioGRID) [PMID 31753913]; C12orf43 (IntAct/BioGRID) [PMID 26186194, 28514442]; CADPS (BioGRID) [PMID 32296183]; CDC37 (IntAct/BioGRID) [PMID 26186194, 32707033]; CDK5 (IntAct/BioGRID) [PMID 28514442]; CENPA (BioGRID) [PMID 20663916]; CRNN (IntAct/BioGRID) [PMID 32707033]; CSTB (IntAct/BioGRID) [PMID 32707033]; DHX38 (IntAct/BioGRID) [PMID 26186194, 28514442]; ENO2 (IntAct/BioGRID) [PMID 32707033]; FKBP5 (IntAct/BioGRID) [PMID 26186194, 28514442, 33961781]; H3C1 (BioGRID) [PMID 15316025]; H3C10 (BioGRID) [PMID 15316025]; H3C11 (BioGRID) [PMID 15316025]; H3C12 (BioGRID) [PMID 15316025]; H3C2 (BioGRID) [PMID 15316025]; H3C3 (BioGRID) [PMID 15316025]; H3C4 (BioGRID) [PMID 15316025].
AURKC interacts with H3C6 (BioGRID) [PMID 15316025]; H3C7 (BioGRID) [PMID 15316025]; H3C8 (BioGRID) [PMID 15316025]; HSP90AA1 (IntAct/BioGRID) [PMID 22939624, 26186194, 28514442, 33961781]; HSP90AA4P (IntAct) [PMID 28514442]; HSP90AA5P (IntAct/BioGRID) [PMID 26186194, 28514442, 33961781]; HSP90AB1 (IntAct/BioGRID) [PMID 22939624, 26186194, 28514442]; HSP90AB3P (IntAct/BioGRID) [PMID 26186194, 28514442, 33961781]; HSPB1 (IntAct/BioGRID) [PMID 32707033]; INCENP (IntAct/BioGRID/HPRD) [PMID 15316025, 26186194, 27332895, 28514442, 32707033, 33961781 and 1 more]; LNX1 (BioGRID) [PMID 22087225]; LRRK2 (IntAct) [PMID 24947832]; MYH1 (IntAct/BioGRID) [PMID 26186194, 28514442, 33961781]; MYH11 (IntAct/BioGRID) [PMID 32707033]; MYH4 (IntAct/BioGRID) [PMID 26186194, 28514442, 33961781]; MYH7 (IntAct/BioGRID) [PMID 32707033]; MYH8 (IntAct/BioGRID) [PMID 26186194, 28514442, 33961781]; NEDD4 (BioGRID) [PMID 19953087]; NEDD4L (BioGRID) [PMID 19953087]; OTX2 (IntAct/BioGRID) [PMID 32296183]; PHKA1 (BioGRID) [PMID 26186194, 28514442, 33961781]; SRPK1 (IntAct/BioGRID) [PMID 23602568]; TACC2 (BioGRID/HPRD) [PMID 14602875]; TAOK2 (IntAct/BioGRID) [PMID 32707033]; TUBB8 (BioGRID) [PMID 26186194].
AURKC interacts with USP19 (IntAct/BioGRID) [PMID 26186194, 28514442, 33961781].